GOBP_ERBB_SIGNALING_PATHWAY
Homo sapiens, MSigDB 2026.2.Hs, GO biological process

ERBB signaling pathway

Exact source: GO:0038127

Members (145):
- ABL1 (ABL proto-oncogene 1, non-receptor tyrosine kinase)
- ABL2 (ABL proto-oncogene 2, non-receptor tyrosine kinase)
- ACP4 (acid phosphatase 4)
- ADAM17 (ADAM metallopeptidase domain 17)
- ADORA1 (adenosine A1 receptor)
- ADRA2A (adrenoceptor alpha 2A)
- ADRA2B (adrenoceptor alpha 2B)
- ADRA2C (adrenoceptor alpha 2C)
- AFAP1L2 (actin filament associated protein 1 like 2)
- AGR2 (anterior gradient 2, protein disulphide isomerase family member)
- AGT (angiotensinogen)
- AKT1 (AKT serine/threonine kinase 1)
- ANTXR1 (ANTXR cell adhesion molecule 1)
- AQP5-AS1 (AQP5 and AQP2 antisense RNA 2)
- AREG (amphiregulin)
- ARF4 (ARF GTPase 4)
- BCAR1 (BCAR1 scaffold protein, Cas family member)
- BCAR3 (BCAR3 adaptor protein, NSP family member)
- BRAF (B-Raf proto-oncogene, serine/threonine kinase)
- BTC (betacellulin)
- CBL (Cbl proto-oncogene)
- CBLB (Cbl proto-oncogene B)
- CBLC (Cbl proto-oncogene C)
- CCDC88A (coiled-coil and HOOK domain protein 88A)
- CDH13 (cadherin 13)
- CEACAM1 (CEA cell adhesion molecule 1)
- CHMP6 (charged multivesicular body protein 6)
- CNOT9 (CCR4-NOT transcription complex subunit 9)
- CPNE3 (copine 3)
- CTNNB1 (catenin beta 1)
- CUL5 (cullin 5)
- DAB2IP (DAB2 interacting protein)
- DGKD (diacylglycerol kinase delta)
- DGKQ (diacylglycerol kinase theta)
- DUSP3 (dual specificity phosphatase 3)
- EFEMP1 (EGF-like fibulin extracellular matrix protein 1)
- EGF (epidermal growth factor)
- EGFR (epidermal growth factor receptor)
- EPGN (epithelial mitogen)
- ERBB2 (erb-b2 receptor tyrosine kinase 2)
- ERBB3 (erb-b2 receptor tyrosine kinase 3)
- ERBB4 (erb-b2 receptor tyrosine kinase 4)
- EREG (epiregulin)
- ERRFI1 (ERBB receptor feedback inhibitor 1)
- FASLG (Fas ligand)
- FBXW7 (F-box and WD repeat domain containing 7)
- FER (FER tyrosine kinase)
- GAB1 (GRB2 associated binding protein 1)
- GABPA (GA binding protein transcription factor subunit alpha)
- GAREM1 (GRB2 associated regulator of MAPK1 subtype 1)
- GPER1 (G protein-coupled estrogen receptor 1)
- GPRC5A (G protein-coupled receptor class C group 5 member A)
- GRB2 (growth factor receptor bound protein 2)
- GRB7 (growth factor receptor bound protein 7)
- HAP1 (huntingtin associated protein 1)
- HBEGF (heparin binding EGF like growth factor)
- HDAC6 (histone deacetylase 6)
- HIP1 (huntingtin interacting protein 1)
- HIP1R (huntingtin interacting protein 1 related)
- IFI6 (interferon alpha inducible protein 6)
- IQGAP1 (IQ motif containing GTPase activating protein 1)
- ITGA1 (integrin subunit alpha 1)
- KIF16B (kinesin family member 16B)
- LGMN (legumain)
- MAP2K1 (mitogen-activated protein kinase kinase 1)
- MAP2K4 (mitogen-activated protein kinase kinase 4)
- MAPK1 (mitogen-activated protein kinase 1)
- MAPK3 (mitogen-activated protein kinase 3)
- MIR133A1 (microRNA 133a-1)
- MIR21 (microRNA 21)
- MIR29A (microRNA 29a)
- MMP9 (matrix metallopeptidase 9)
- MVB12A (multivesicular body subunit 12A)
- MVB12B (multivesicular body subunit 12B)
- MVP (major vault protein)
- MYOC (myocilin)
- NCK2 (NCK adaptor protein 2)
- NEU3 (neuraminidase 3)
- NPPA (natriuretic peptide A)
- NPR2 (natriuretic peptide receptor 2)
- NRG1 (neuregulin 1)
- NRG2 (neuregulin 2)
- NRG3 (neuregulin 3)
- NRG4 (neuregulin 4)
- NUP62 (nucleoporin 62)
- PDE6G (phosphodiesterase 6G)
- PDE6H (phosphodiesterase 6H)
- PDPK1 (3-phosphoinositide dependent protein kinase 1)
- PIGR (polymeric immunoglobulin receptor)
- PIK3C2A (phosphatidylinositol-4-phosphate 3-kinase catalytic subunit type 2 alpha)
- PIK3CA (phosphatidylinositol-4,5-bisphosphate 3-kinase catalytic subunit alpha)
- PLAU (plasminogen activator, urokinase)
- PLAUR (plasminogen activator, urokinase receptor)
- PLCE1 (phospholipase C epsilon 1)
- PLCG1 (phospholipase C gamma 1)
- PRICKLE1 (prickle planar cell polarity protein 1)
- PTK2 (protein tyrosine kinase 2)
- PTK2B (protein tyrosine kinase 2 beta)
- PTK6 (protein tyrosine kinase 6)
- PTPN11 (protein tyrosine phosphatase non-receptor type 11)
- PTPN12 (protein tyrosine phosphatase non-receptor type 12)
- PTPN18 (protein tyrosine phosphatase non-receptor type 18)
- PTPN2 (protein tyrosine phosphatase non-receptor type 2)
- PTPN3 (protein tyrosine phosphatase non-receptor type 3)
- PTPRJ (protein tyrosine phosphatase receptor type J)
- PTPRR (protein tyrosine phosphatase receptor type R)
- RAB7A (RAB7A, member RAS oncogene family)
- RAF1 (Raf-1 proto-oncogene, serine/threonine kinase)
- RALA (RAS like proto-oncogene A)
- RALB (RAS like proto-oncogene B)
- RBPJ (recombination signal binding protein for immunoglobulin kappa J region)
- REPS2 (RALBP1 associated Eps domain containing 2)
- RHBDF1 (rhomboid 5 homolog 1)
- RHBDF2 (rhomboid 5 homolog 2)
- RNF115 (ring finger protein 115)
- RNF126 (ring finger protein 126)
- RTN4 (reticulon 4)
- SACK1A (scaffolding CK1 anchoring protein A)
- SACK1B (scaffolding CK1 anchoring protein B)
- SH3GL2 (SH3 domain containing GRB2 like 2, endophilin A1)
- SH3TC2 (SH3 domain and tetratricopeptide repeats 2)
- SHC1 (SHC adaptor protein 1)
- SHC3 (SHC adaptor protein 3)
- SHKBP1 (SH3KBP1 binding protein 1)
- SLC30A10 (solute carrier family 30 member 10)
- SNX5 (sorting nexin 5)
- SNX6 (sorting nexin 6)
- SOCS4 (suppressor of cytokine signaling 4)
- SOCS5 (suppressor of cytokine signaling 5)
- SOS1 (SOS Ras/Rac guanine nucleotide exchange factor 1)
- SOX9 (SRY-box transcription factor 9)
- SPRY1 (sprouty RTK signaling antagonist 1)
- SPRY2 (sprouty RTK signaling antagonist 2)
- SPRY3 (sprouty RTK signaling antagonist 3)
- SPRY4 (sprouty RTK signaling antagonist 4)
- SRC (SRC proto-oncogene, non-receptor tyrosine kinase)
- STUB1 (STIP1 homology and U-box containing protein 1)
- TGFA (transforming growth factor alpha)
- TGFB1 (transforming growth factor beta 1)
- TSG101 (tumor susceptibility 101)
- VIL1 (villin 1)
- VPS25 (vacuolar protein sorting 25 homolog)
- WDR54 (WD repeat domain 54)
- ZFYVE28 (zinc finger FYVE-type containing 28)
- ZGPAT (zinc finger CCCH-type and G-patch domain containing)
